Transcription factor: ETV4 (ETS variant transcription factor 4)
Species: Homo sapiens
Database: ChEA3 tissue library, adipose
Content: genes co-expressed with the factor in samples of this tissue

Co-expressed genes (300):
HTR7, DLL3, TOX2, CD44, ABCC4, GDF1, PKM, PDIA4, NKX2-4, STRA6, ITGA2, HYOU1, KRT81, LHX1, TUFMP1, PRDM13, CACNG7, TRPA1, MAGEA10, MAGEC1, MCIDAS, PRAME, FBXL21P, CT45A10, PASD1,
MAGEA2, RP11-402P6.12, MAGEA3, CYP2S1, DNER, NEFH, KRT86, TYRP1, ENO1, CACNG6, MAGEA12, MAGEA11, CSAG1, CSAG2, MAGEC2, MAGEA6, FAM133A, IGHVII-44-2, MAGEA1, ITGA3, EEF1A2, SAGE1, GAGE12F, GAGE12G, MRPL45P1,
CT45A5, NR1H4, MEIOB, HPDL, HSPA5, TNFSF11, SLC27A6, VENTXP5, DLK1, OSMR, HS6ST3, SYNGR3, TP53TG3C, GAGE12C, GAGE12D, CERS1, TSPY5P, NKX2-6, GAGE1, TPTE, DEPDC1B, GAGE2A, MAGEA2B, PAGE1, HOMER2P1,
GAPDHP14, CTD-2134P3.2, ELFN2, CSAG4, NETO2, MDK, GAGE2E, MYPN, PIEZO2, COLEC10, C1QL1, GAGE13, HJURP, DSCR4, RMI2, CT45A1, ENPP7, CT83, IGHV7-40, PLEKHG4B, RP11-114H23.3, LMNB2, FOXR2, CIMIP2C, F12,
EN2, MGAT5B, FLNA, CH17-53B9.2, TRIP13, CDC25C, RP11-215A19.2, ESPL1, ACOT7, DSCR8, CYP26A1, DRD2, KIF4A, DIAPH3, TFAP2A, AC133551.1, L1CAM, CCNB1, NPBWR1, CT45A3, SACK1D, DGAT2L7P, KCNS1, AURKA, CDCA4,
GANAB, FAM167A, AHRR, HMGA1, CDCA5, GPRIN1, ANLN, LMNB1, TPX2, GAPDH, SPANXD, TUBB, KCNH3, NPTX1, DNMT1, HPS3, IGHVII-33-1, HOXD13, LYPD6B, GINS1, APOBEC3F, DLK2, CKS2, FAM8A2P, TARS1,
TK1, BAZ1B, MELK, PHLDA2, PPM1E, UBE2S, TOP2A, TMEM82, KIFC1, PHLDA1, PLK1, CCNB2, CDC6, CCNA1, PIMREG, CDCA2, PKMYT1, CEP72, KPNA2, BUB1, TEX13C, GBX1, STEAP1B, CXorf49, CXorf49B,
GINS2, TEX15, RP11-570J4.1, SSX6P, GOT2, KIF20A, CENPA, CDCA8, HSPA9, HCN2, WDR54, EPOP, GAGE12J, SKA3, RNF24, LZTS1, GPR156, ADORA2B, RP11-341D18.2, NLRP4, HSP90AB1, CELSR1, CFAP77, DNAAF3, ERCC6L,
NF1P10, SPANXA1, SPANXA2, PRR11, CAMK1G, NEK2, CKAP5, IPO5, CSE1L, CCT5, VARS1, TDRD9, PTTG1, DZIP1, KIF18A, SEL1L3, SPANXB1, UBE2C, XAGE1A, TES, STT3A, RUVBL1, TEDC2, NAT10, PAICS,
KIF2C, NCAPD2, FOSL1, MAD2L1, HS6ST2, PRNP, WDR4, UGT3A2, RP11-313M3.1, IGHVIII-38-1, IL31RA, RIBC2, TUBA1C, RXFP3, PDLIM4, NEUROG2, CFHR4, APOBEC3B, CAD, ORC1, RP11-167P23.2, PIGW, HPRT1, CDC25A, GTSF1,
FZD9, C1QL4, DLGAP5, RELL2, KIF15, EFTUD2, P4HB, MAGEA5P, TOMM34, RUMY3, BLM, PSRC1, SPAG5, CDC45, EMC1, APBA2, KIF23, CDCA7, COX6CP13, ETV5, RAD54L, FAM81A, SET, TAS2R38, CALR,
CANT1, INCENP, NSUN2, TGM2, WDHD1, SF3B3, SLC35F2, FANCA, E2F7, CHEK1, ASNSP1, HMMR, NUF2, FANCI, PLEKHN1, NCAPD3, SPANXC, CKAP2L, MAP3K9, NUP205, ADRA1D, ESX1, SLC25A24P2, AGRN, HASPIN
